Organism: Homo sapiens
Source: Enrichr library Rare Diseases AutoRIF ARCHS4 Predictions
Set type: genes associated with a disease
Resource: https://amp.pharm.mssm.edu/geneshot/

Genes (200):
RAD51AP1P1, USP8, EPB41, PSG6, CDKN1C, HELB, PTPRC, MBD5, LMOD3, SCAND2P, ZBTB8B, KCNJ15, SCUBE1, RCN2, ZNF397, SMLR1, RP11-354K4.1, PDZD7, NEDD9, RP11-93O17.2, ERV3-1, RHBG, CTB-133G6.1, MTHFD2P1, SNCA,
RIC3, GNRH2, CNR2, IRF8, PSG11, SLFN12L, AKR1D1, PRKCH, GBP1P1, HEPACAM, UTRN, TRIM73, HOOK3, SPTLC3, MEFV, FGF8, NABP1, PSG4, HS3ST1, NKTR, ZNF688, RIPOR2, MARCHF8, RPS6KA6, LPIN3,
GVINP1, RAB12, DUSP9, SIX3, CNNM2, GDPGP1, ZNF713, RSKR, NOG, KAT6A, ZC3H8, RP11-44M6.3, RP11-179A10.2, RP1-34L19.1, ZNF302, MBNL3, TRIM58, CD226, PAPPA2, DNASE1, LGSN, SFI1, KLB, LNPEP, RP4-569D19.5,
BTN3A2, APOM, ZNF431, RRN3P3, C12orf76, NEGR1, HYCC2, APOB, BMPR1B, YIPF4, CNOT6L, KB-1980E6.2, TPH1, HNRNPA1P54, FYB1, VPS13C, ITK, ANKRD44, GJD2, NPM1P40, DOCK8, MARVELD2, RP11-283C24.2, PDE7A, RP11-38O23.4,
SPATA4, PAPPA, MAP6, NTNG1, NLRC3, SPATA17, TET2, AC000367.1, CTD-2521M24.4, AP000769.1, CARD8, TTC28, PSG9, ZNF557, GPC3, RP13-685P2.8, LRRC69, RESF1, THRSP, KCNJ3, IGSF1, PSG3, SUZ12P1, SSH2, DNMT3A,
VWCE, SLC60A2P1, ZNF414, RPLP0P2, ZNF26, ASGR1, DOCK11, NEUROD1, FGG, SORL1, FZD3, KCNJ2, SLITRK4, NIFKP4, PDE3B, CSH2, GH2, GPAM, SAG, GMFB, NEUROD2, MPV17L, HERC1, NDUFV3, HSD3B1,
RD3, PPARA, SLC25A37, RNF213, RPSAP48, STK4, PLEKHA3, ARID3A, ZBTB37, APOA2, SINHCAFP3, TCP11L2, BNIP3L, KLLN, BTBD7P1, CYP19A1, PLD4, CHST12, MDM4, SLC35E2A, NIBAN3, STAG2, PCDHB1, HTATSF1P1, PGBD4,
MAN1C1, CA5A, CACNA1D, PSG1, SLC13A5, CSHL1, RP11-111M22.2, ETS1, RPL13AP5, ZFP14, AC006509.7, EMX2, TRABD2A, CSH1, IKZF1, SYNE2, AFMID, SLITRK5, HNRNPA1P40, WDR73, AKAP13, ISM2, FOXP1, SMCHD1, PRRG3

Gene set: 47 XXX syndrome
